# establishment of planar polarity of follicular epithelium

Organism: Homo sapiens
Source: Gene Ontology annotations
Aspect: biological process
Evidence codes: IEA electronic annotation

Coordinated organization of groups of cells in the plane of a follicular epithelium, such that they all orient to similar coordinates.

Genes annotated directly (1):
- WDR1 (WD repeat domain 1): involved in, IEA

Identifier: GO:0042247
Parent terms: is a establishment of planar polarity; is a establishment or maintenance of polarity of follicular epithelium
